Cell type: Megakaryocytes, Cerebrospinal fluid
Species: Homo sapiens
Database: singleCellBase
Papers: Integrated single cell analysis of blood and cerebrospinal fluid leukocytes in multiple sclerosis
Tissue: Cerebrospinal fluid

Markers, PMID 31937773 (2):
- CLU (clusterin)
- GNG11 (G protein subunit gamma 11)
